translesion synthesis (GO:0019985)
Saccharomyces cerevisiae, YeastEnrichr library GO Biological Process 2018

Set type: genes annotated to a Gene Ontology biological process

Genes (19):
CSM2, DLS1, DPB2, DPB3, DPB4, OGG1, POL2, POL30, PSY3, RAD18, RAD30, RAD5, RAD6, REV1, REV3, REV7, RPO21, SHU2, WSS1
